developmental dysplasia of the hip
Danio rerio, Alliance of Genome Resources disease annotations

A bone development disease characterized by abnormality of the seating of the femoral head in the acetabulum.

Identifier: DOID:0060930
Synonyms: acetabular dysplasia; DDH; developmental hip dysplasia
Parent terms: is a bone development disease; is a Congenital Hip Dislocation
Child terms with annotated genes: developmental dysplasia of the hip 1 (1)
Evidence codes: IEA electronic annotation

Associated genes (3):
- lrp1aa (low density lipoprotein receptor-related protein 1Aa): implicated via orthology, IEA based on LRP1 (Hsa)
- lrp1ab (low density lipoprotein receptor-related protein 1Ab): implicated via orthology, IEA based on LRP1 (Hsa)
- trim33 (tripartite motif containing 33): implicated via orthology, IEA based on TRIM33 (Hsa)

Further genes annotated to more specific terms (1):
gdf5
